Organism: Danio rerio
Source: Alliance of Genome Resources disease annotations
Evidence codes: IEA electronic annotation

Associated genes (3):
- fermt3b (FERM domain containing kindlin 3b): implicated via orthology, IEA based on FERMT3 (Hsa), Fermt3 (Mmu)
- rasgrp2 (RAS guanyl releasing protein 2 (calcium and DAG-regulated)): implicated via orthology, IEA based on Rasgrp2 (Mmu)
- fermt3a (FERM domain containing kindlin 3a): implicated via orthology, IEA based on FERMT3 (Hsa), Fermt3 (Mmu)

Disease: leukocyte adhesion deficiency 3
A leukocyte adhesion deficiency that is characterized by a defect in beta integrins 1, 2, and 3; which impairs the integrin activation cascade and has material basis in mutation in FERMT3 gene on chromosome 11q12.
Identifier: DOID:0110912
Synonyms: IADD; integrin activation deficiency disease; LAD1V; LAD1 variant; LAD3; leukocyte adhesion deficiency 1 variant
Parent terms: is a leukocyte adhesion deficiency
